toxic encephalopathy
Rattus norvegicus, Rat Genome Database disease ontology annotations

A nervous system disease that results from exposure to neurotoxicants and is characterized by an altered mental status, memory loss, and visual problems.

Identifier: DOID:3602
Synonyms: nervous system poisoning; neurotoxic disorder; neurotoxic disorders; Neurotoxicity Syndrome; neurotoxicity syndromes; Neurotoxin Disease
Parent terms: is a syndrome; is a nervous system disease; is a Poisoning
Child terms with annotated genes: Heavy Metal Poisoning, Nervous System (87); MPTP Poisoning (3); Alcohol-Induced Disorders, Nervous System (64); Drug-Induced Dyskinesia (33)
Evidence codes: IDA direct assay; IEP expression pattern; ISO sequence orthology

Genes annotated directly (41):
- Epha4 (Eph receptor A4): IEP PMID:10336070
- Igf1r (insulin-like growth factor 1 receptor): ISO PMID:20864405
- Timp3 (TIMP metallopeptidase inhibitor 3): ISO from CTD PMID:19784758
- Casp3 (caspase 3): ISO from CTD PMID:21972528
- Ptges3 (prostaglandin E synthase 3): ISO from CTD PMID:29471019
- Egln1 (egl-9 family hypoxia-inducible factor 1): ISO from CTD PMID:29471019
- Fos (Fos proto-oncogene, AP-1 transcription factor subunit): ISO from CTD PMID:19220411
- Nqo1 (NAD(P)H quinone dehydrogenase 1): ISO from CTD PMID:20849151
- Tgm1 (transglutaminase 1): ISO from CTD PMID:19784758
- Alox5ap (arachidonate 5-lipoxygenase activating protein): ISO from CTD PMID:19784758
- Abcg2 (ATP binding cassette subfamily G member 2): susceptibility, ISO PMID:17938643
- Plat (plasminogen activator, tissue type): ISO from CTD PMID:19442825
- Cat (catalase): IEP PMID:16938375
- Gabrr2 (gamma-aminobutyric acid type A receptor subunit rho 2): ISO from CTD PMID:19784758
- Nlrp3 (NLR family, pyrin domain containing 3): ISO from CTD PMID:32014472
- P2rx1 (purinergic receptor P2X 1): ISO from CTD PMID:19784758
- Fth1 (ferritin heavy chain 1): ISO from CTD PMID:39954839
- Adra1b (adrenoceptor alpha 1B): ISO from CTD PMID:19125850
- Crispld2 (cysteine-rich secretory protein LCCL domain containing 2): ISO from CTD PMID:19784758
- Lat (linker for activation of T cells): ISO from CTD PMID:19784758
- Bche (butyrylcholinesterase): ISO from CTD PMID:21620937
- Bcl2l1 (Bcl2-like 1): ISO from CTD PMID:19784758
- Abcb1a (ATP binding cassette subfamily B member 1A): ISO from CTD PMID:12352921 | susceptibility, ISO PMID:17938643
- Pon1 (paraoxonase 1): ISO from CTD PMID:21329748
- Drd2 (dopamine receptor D2): IEP PMID:19576243
- Cd3d (CD3 delta subunit of T-cell receptor complex): ISO from CTD PMID:19784758
- Add3 (adducin 3): ISO from CTD PMID:19784758
- Mtor (mechanistic target of rapamycin kinase): ISO from CTD PMID:16955484
- Slc18a2 (solute carrier family 18 member A2): IEP PMID:19798748
- Gstm1 (glutathione S-transferase mu 1): ISO PMID:27220440 | susceptibility, ISO PMID:8923609
- Cck (cholecystokinin): ISO from CTD PMID:19784758
- Ephx1 (epoxide hydrolase 1): susceptibility, ISO PMID:17022435
- Rnase6 (ribonuclease A family member 6): ISO from CTD PMID:19784758
- Gstp1 (glutathione S-transferase pi 1): susceptibility, ISO PMID:17022435
- Il10 (interleukin 10): treatment, IDA PMID:23916895
- Srsf5 (serine and arginine rich splicing factor 5): ISO from CTD PMID:19784758
- St8sia1 (ST8 alpha-N-acetyl-neuraminide alpha-2,8-sialyltransferase 1): ISO from CTD PMID:19784758
- Prkcd (protein kinase C, delta): ISO from CTD PMID:22512859
- Adcyap1 (adenylate cyclase activating polypeptide 1): ISO from CTD PMID:29604313
- Cyp3a9 (cytochrome P450, family 3, subfamily a, polypeptide 9): ISO from CTD PMID:21225912
- Nfe2l2 (NFE2 like bZIP transcription factor 2): ISO from CTD PMID:20211941

Further genes annotated to more specific terms (171):
Abat, Aif1, Akap9, Alad, Aldh2, Ank3, Ankk1, Apoe, Aqp9, Arhgef10, As3mt, Atp13a2, Atxn7, Avp, Bnip3, Bpifa1, C3, C5, Cacna1d, Camk2a, Ccl20, Ccl4, Ccrl2, Cd44, Cd83,
Cdkn1a, Cirbp, Cnr1, Comt, Crhr1, Crp, Ctsb, Cxcl2, Cyp1a2, Cyp2d4, Dbn1, Ddc, Dio3, Dnmt1, Dnmt3b, Drd1, Drd3, Egr1, Ehmt2, Ep300, Ercc1, Ercc3, Ercc4, Fosb, Foxo4,
Gabrb3, Gabrg2, Gad1, Gadd45b, Gch1, Gdnf, Glul, Golga4, Grin2b, Grk6, Grm5, Gsk3b, Gsr, Hdac2, Hdac4, Hectd4, Homer1, Hsd11b2, Hspa1a, Htr1a, Htr2a, Htt, Id2, Ier3, Ifng,
Igf1, Igf2, Igf2bp2, Il16, Il17a, Il1a, Il1b, Il1rn, Inpp5a, Ins2, Jun, Kcnj2, Krt10, Mapt, Mat2a, Mecp2, Mettl14, Mfn2, Minpp1, Mir145, Mir155, Mir326, Mir7b, Mt1a, Mthfr,
Mtr, N4bp2l2, Ndufb8, Ngf, Nos1, Nos2, Npy5r, Nr3c1, Nr3c2, Nr4a2, Oprk1, Oprl1, Pde4b, Pdyn, Peli1, Penk, Per2, Pfkfb3, Pias1, Pnoc, Pnp, Pomc, Ppp1r1b, Prkn, Prl,
Pten, Ptgs2, Ptx3, Rasgrf1, Rela, Rfx3, Rgs1, Rgs4, Rgs9, Rhoa, Rnf20, Rps6ka1, Rufy3, S100b, Setd7, Sfpq, Skil, Slc25a12, Slc29a1, Slc30a10, Slc31a1, Slc39a14, Slc39a8, Slc6a1, Slc6a3,
Slc6a4, Snca, Sod2, Sox18, Srp68, Ssbp1, Taf1d, Th, Tlr4, Tnf, Tnfaip6, Tnik, Tp53, Tra2a, Trappc10, Ube2e1, Ube3a, Uso1, Usp13, Zfand6, Zfp267
